Relations of Homo sapiens BMP2 in curated interaction databases, through Pathway Commons

BMP2 interacts with ACTR2 (BioGRID) [PMID 10880444]; ACVR2A (IntAct/DIP/BioGRID) [PMID 10880444, 16672363, 18070108, 25938661]; ACVR2B (BioGRID) [PMID 24337809]; ASCL1 (HPRD) [PMID 9197246]; BCKDHA (BioGRID) [PMID 33961781]; BMPER (HPRD) [PMID 12897139]; BMPR1A (BIND/IntAct/DIP/BioGRID) [PMID 10692589, 10712517, 10880444, 10881198, 11263668, 15064755 and 6 more]; BMPR1B (IntAct/BioGRID/HPRD) [PMID 7811286, 10712517, 18070108, 19229295]; BMPR2 (IntAct/DIP/BioGRID/HPRD) [PMID 7791754, 10712517, 10880444, 24337809, 25938661]; CHRD (HPRD) [PMID 15064755]; CHRDL2 (HPRD) [PMID 14660436]; COL2A1 (BioGRID/HPRD) [PMID 10085302]; DIP2A (IntAct) [PMID 20860622]; ENG (BioGRID/HPRD) [PMID 9872992]; FBXO11 (BioGRID) [PMID 33961781]; FSTL1 (IntAct) [PMID 20860622]; GDF5 (IntAct) [PMID 23850456]; GREM1 (HPRD) [PMID 15064755]; GREM2 (HPRD) [PMID 15039429]; HJV (IntAct/DIP) [PMID 18335997, 25938661]; MGP (BioGRID/HPRD) [PMID 11741887]; NEO1 (IntAct) [PMID 18335997]; NOG (IntAct/HPRD) [PMID 10657699, 19804412]; RGMA (IntAct/DIP) [PMID 25938661]; RGMB (IntAct/DIP/BioGRID) [PMID 15671031, 25938661].
BMP2 interacts with SNX18 (BioGRID) [PMID 33961781]; SOSTDC1 (BioGRID/HPRD) [PMID 15020244]; TGFB1 (HPRD) [PMID 11456401]; TGFB2 (IntAct/BioGRID/HPRD) [PMID 9493905, 25241761]; VHL (BioGRID) [PMID 33961781]; WFIKKN1 (IntAct) [PMID 21054789]; WFIKKN2 (IntAct) [PMID 21054789].
BMP2 is in a complex with BMP4 (CORUM) [PMID 10881198, 11752591, 15871923, 16172739]; BMPR1A (CORUM) [PMID 10232991, 10881198, 11752591, 14687659, 15871923]; CHRDL2 (CORUM) [PMID 17483092]; TWSG1 (CORUM) [PMID 17483092].